# roralpha

Organism: Homo sapiens
Source: Harmonizome dataset GeneRIF Biological Term Annotations
Set type: biological term
Association: gene-biological term associations from literature-supported statements describing functions of genes
Measurement: association by literature curation

Genes (22):
- APOA5 (apolipoprotein A5)
- CAMK4 (calcium/calmodulin dependent protein kinase IV)
- CS (citrate synthase)
- CYP7B1 (cytochrome P450 family 7 subfamily B member 1)
- CYP8B1 (cytochrome P450 family 8 subfamily B member 1)
- E2F1 (E2F transcription factor 1)
- EZH2 (enhancer of zeste 2 polycomb repressive complex 2 subunit)
- FGF21 (fibroblast growth factor 21)
- FLG (filaggrin)
- FOXN1 (forkhead box N1)
- HIF1A (hypoxia inducible factor 1 subunit alpha)
- IL2 (interleukin 2)
- NPAS2 (neuronal PAS domain protein 2)
- NR1D1 (nuclear receptor subfamily 1 group D member 1)
- PRKACA (protein kinase cAMP-activated catalytic subunit alpha)
- RARA (retinoic acid receptor alpha)
- RORA (RAR related orphan receptor A)
- RORC (RAR related orphan receptor C)
- SEMA3F (semaphorin 3F)
- SULT2A1 (sulfotransferase family 2A member 1)
- SUMO1 (small ubiquitin like modifier 1)
- SUMO2 (small ubiquitin like modifier 2)
